Organism: Mus musculus
Source: Rat Genome Database disease ontology annotations
Evidence codes: IDA direct assay; IMP mutant phenotype

Genes annotated directly (2):
- H2-Aa (histocompatibility 2, class II antigen A, alpha): exacerbates, IMP PMID:10364312
- Ifnb1 (interferon beta 1, fibroblast): ameliorates, IDA PMID:15061762

Further genes annotated to more specific terms (29):
Adipoq, Ager, Camp, Casp3, Casp8, Casp9, Cav1, Cav2, Ccl2, Cd28, Cd40, Fgl2, Foxp3, Grk2, Hamp, Hmgb1, Hspa5, Icam1, Il10, Il13, Il1rn, Il6, Kcna5, Myh6, Pparg,
Reg3b, Rorc, Rps6, Sirt1

Disease: autoimmune myocarditis
An autoimmune disease of cardiovascular system that is characterized by inflammation of the heart muscle.
Identifier: DOID:0080767
Parent terms: is a autoimmune disease of cardiovascular system; is a myocarditis
Child terms with annotated genes: Experimental Autoimmune Myocarditis (29)
